# keratinocyte differentiation

Organism: Danio rerio
Source: Gene Ontology annotations
Aspect: biological process
Evidence codes: IBA biological aspect of ancestor; IMP mutant phenotype

The process in which a relatively unspecialized cell acquires specialized features of a keratinocyte.

Genes annotated directly (4):
- capn12 (calpain 12): acts upstream of or within, IMP PMID:27769845
- tgm1 (transglutaminase 1, K polypeptide): involved in, IBA
- tgm1l2 (transglutaminase 1 like 2): involved in, IBA
- tgm1l6 (transglutaminase 1-like 6): involved in, IBA

Further genes annotated to more specific terms (9):
- kdf1a (keratinocyte differentiation factor 1a)
- kdf1b (keratinocyte differentiation factor 1b)
- krt4 (keratin 4)
- krt5 (keratin 5)
- krt8 (keratin 8)
- mvda (mevalonate (diphospho) decarboxylase a)
- si:dkey-222f2.1 (si:dkey-222f2.1)
- si:dkey-222n6.2 (si:dkey-222n6.2)
- zgc:136930 (zgc:136930)

Identifier: GO:0030216
Synonyms: keratinocyte cell differentiation
Parent terms: is a epidermal cell differentiation; part of skin development
Child terms with annotated genes: keratinocyte development (3); keratinization (6)
